# GOBP_REGULATION_OF_EPITHELIAL_CELL_PROLIFERATION_INVOLVED_IN_LUNG_MORPHOGENESIS

Organism: Homo sapiens
Source: MSigDB 2026.2.Hs, GO biological process

regulation of epithelial cell proliferation involved in lung morphogenesis

Members (5):
- CDC42 (cell division cycle 42)
- FGF7 (fibroblast growth factor 7)
- FGFR2 (fibroblast growth factor receptor 2)
- NFIB (nuclear factor I B)
- SRSF6 (serine and arginine rich splicing factor 6)

Exact source: GO:2000794
